Organism: Homo sapiens
Source: Enrichr library ProteomicsDB 2020
Set type: proteins with high abundance in a cell line or tissue by mass spectrometry
Resource: https://www.proteomicsdb.org/

Genes (180):
ABHD4, ACAD9, ADAT1, AHDC1, AIFM2, AKR1B10, AKR1C2, AKR1C3, AKR1D1, ALDH1A1, ALDH3A1, ALDH3A2, AP1S3, ARHGAP39, ARHGEF10L, ARL4C, ATP11A, ATP5PF, B3GLCT, BARD1, BCL2L15, BCOR, BSPRY, C2orf72, CA8,
CALML3, CALML5, CAPN5, CASZ1, CBFA2T2, CDC42BPA, CKMT1B, CLEC3B, CNBP, COX6A1, CST3, DIABLO, DNAJC3, DRG2, DSTN, EIF3M, ENTPD5, EPB41L4B, EPC1, EPHB2, ESD, EVI5, EXOC6, FAAP100, FBXO11,
FCER1G, FOXP4, FRK, GABARAP, GCLC, GDPGP1, GLO1, GMDS, GPA33, GPAM, GPR180, GPX2, GTF2IRD1, HBA2, HGD, HKDC1, HMGB1, HMGCS2, HNF4A, HNRNPF, HSPA12A, HSPH1, IFNGR1, IGFBP4, ITGA6,
ITGB4, ITGB8, JAG1, KDM6A, KHDRBS3, KLK6, KPNA4, KRT19, KRT6B, KRT8, LARP6, LATS1, LGALS3BP, LMTK2, LPCAT1, LRRC58, LYST, MACF1, MAP7, MBOAT2, MELK, MLX, MRPS24, MSI2, MUC1,
MUC13, MYO5B, NAV2, NDEL1, NUDT15, NUP205, PABPC1, PDCD6, PEDS1, PHF12, PHF21A, PKP1, PLEK2, PLS1, PLXNA2, PNMA2, POF1B, POLE2, POLI, POP7, PPP1R1B, PRDM10, PRR15L, PTMA, RAB11A,
RAB20, RAD51, RDH10, REST, RGL2, RMDN2, RNASEL, RNF149, RPL19, RPS10, RPS4X, RPS8, RSL24D1, S100P, SDC1, SDCBP2, SENP6, SERPINB5, SH3BGRL2, SIK2, SLC1A5, SNX14, SORBS1, SREBF2, STARD13,
STYXL2, SULT1A3, SYPL1, TALDO1, TBX3, TECR, TM9SF2, TMEM41B, TNFRSF10A, TNRC18, TNRC6C, TNS4, TPCN1, TPPP3, TPT1, TRAM2, TRERF1, TSPAN8, TST, TTC21B, TTC39B, TTLL12, UCHL3, UGT1A6, USP40,
VIL1, YWHAB, YWHAQ, YY1AP1, ZBTB2

Gene list: Colon Colo-205 BTO:0000179 6h P003892-1
